# G-quadruplex DNA binding (GO:0051880)

Organism: Mus musculus
Source: miEAA, GO Annotations indirect mature

microRNAs (29):
mmu-miR-17-5p, mmu-miR-1983, mmu-miR-1896, mmu-miR-212-5p, mmu-miR-466l-5p, mmu-miR-669m-5p, mmu-miR-684, mmu-miR-466i-5p, mmu-miR-466n-5p, mmu-miR-452-3p, mmu-miR-5101, mmu-miR-466d-5p, mmu-miR-302a-3p, mmu-miR-295-3p, mmu-miR-294-3p, mmu-miR-466j, mmu-miR-105, mmu-miR-301b-3p, mmu-miR-466h-5p, mmu-miR-302b-3p, mmu-miR-412-3p, mmu-miR-302d-3p, mmu-miR-140-5p, mmu-miR-3105-3p, mmu-miR-291a-3p,
mmu-miR-5104, mmu-miR-871-5p, mmu-miR-466k, mmu-miR-466m-5p
